# CBFB (core-binding factor subunit beta) (part 2 of 4)

Organism: Homo sapiens
Source: TFLink, small- and large-scale evidence

Targets, continued:
AGTPBP1, BET1L, CC2D1A, IKZF3, CFAP298, MED28, SMC3, KIAA0040, HMX2, METTL3, CIMIP2C, ZNF804A, GET3, EFS, ZDHHC3, NHERF2, SETDB2, CFAP53, TARBP2, NDUFS5, RNF187, ACTN2, CD177, FKBP2, FOXL2NB,
GSPT2, XRCC6, GPR39, PTRH2, FASTKD1, DHX58, PRKACB, TTC23, ELAVL1, NEK8, COX10, FNDC10, RNF223, TRAJ48, RBM12B, TASP1, HBQ1, PI4K2B, DDX23, TRMT1, PLEKHM2, ST3GAL1, ING4, TMEM260, WDR46,
INSRR, SPEG, NKAIN4, POLG2, TMEM69, PIK3C2B, MPC2, APBB1, ATG16L2, NBEAL2, ZFP30, TIA1, UBE2D3, TCF24, ADAM22, MAK, PNP, FBXO10, RGS10, PRSS21, FAM222A, RBM38, GLUL, SEMA6D, TEX13C,
HSD17B11, ATXN1L, TGIF2-RAB5IF, TP53, ZNF394, FLOT2, TNFRSF8, MGST2, NDUFB7, GTF2IRD1, NECAP2, UNG, NEDD8-MDP1, CIP2A, SLC4A4, PTBP1, ZNF440, HTRA3, ZNF599, KRTAP5-10, FBXO46, GPCPD1, TIMP3, PLBD2, SOCS6,
DGCR6L, CASP9, LZTS1, NEDD8, C11orf24, C6orf47, CPNE1, ACSF2, FTH1, ZNF708, TPSAB1, ORAI3, TSTD2, YIPF6, KDELR2, EIF3G, RPS28, TKTL2, FMN1, PLAA, JAGN1, TMEM8B, FAM168B, ATOH1, PPP1R3D,
LRRC59, SYNJ2, HMGN1, CACNB2, PDIA4, RPS8, PIGM, PRDM12, ABHD11, PCYT2, HMCN1, LRRIQ3, CBFB, CHRDL2, EXD2, DNAJC8, USP49, ANKRD34A, SCRT1, IKZF4, ANLN, LAMP1, ACACA, SFPQ, NKAIN3,
HYKK, MIEF2, ENPP7, THAP2, C4orf33, DHRS11, CCDC51, RTN4IP1, RABGAP1L, SGPP1, PLXNA3, ATXN7, LAS1L, MYL11, CNOT1, ZNF746, SERINC3, NRARP, RPS6KB1, IFT52, FAAP20, ANKRD37, NAF1, CCDC15, MOCS3,
KCNIP4, ZNF20, GINS1, CLCN4, RNF31, RRAGA, FOXS1, RERE, CEP76, MUL1, EEF1G, TPSB2, COMTD1, DEPDC5, PRIMPOL, PRDM8, UFSP2, ZMYND8, FAM171B, TRPT1, PSPH, DPH5, NIF3L1, TCEAL1, LDLR,
PTPN2, HERC1, TET1, FITM2, TMIE, MPST, KPNA2, ARCN1, SLITRK5, HADHA, MAST2, BLTP1, PSMD7, ARL2, GOLGA2, PLPBP, DNAJC5, EMG1, BLOC1S2, C3orf38, ESPL1, GPLD1, DGKE, SLC25A29, RGS17,
GRHL2, RALGAPA2, TIMM10B, GIPC1, NPAP1, NCBP2, ANKRD33B, VOPP1, PAN3, STK10, ZNF70, FBXO28, SLC7A4, NUP85, FOXO3, AFG3L2, NOXO1, RNASEH1, IL17RC, RASGRF1, BIRC3, RASL10B, PCDHGB6, KBTBD8, WNK4,
PEX13, COX6B2, BSN, AFAP1L1, CD164, ENDOG, TRMT61A, KCNE2, ADM2, TANK, SLCO3A1, MED21, LMAN2, ADCY2, GIN1, FLII, NCAN, TRIAP1, ADPRM, KIRREL3, HES1, NDUFAF6, PRRG4, RASL12, TUBB2A,
EIF2B1, COL4A1, HOATZ, MED24, C5orf63, MYO1B, TBCD, RBM25, ZBED3, SETX, BRD1, PNPO, CCR1, LZTS3, CPSF4, PTBP2, IRAK2, RND1, CD79B, BAG4, PCGF5, MICOS10, ICAM2, CREB1, RBM17,
LRRK1, KDELR1, SLC29A3, ZDHHC23, SUV39H2, ACBD4, SLC27A6, GON4L, HPCAL1, CRISPLD1, MMP24OS, SLURP2, NPAS3, DHX9, ADCY3, ACTR1B, POU4F1, PTPRM, POC5, DTX3L, TBC1D8, TMEM263, PPP1R8, DOCK7, ATG5,
GPALPP1, BAX, RNF138, TRMT5, MACC1, VANGL2, TTLL1, STK32A, CARMIL3, SLC27A4, ABHD14A-ACY1, TLE3, ZKSCAN1, SPICE1, IFT54, ZBTB12, NIBAN3, SGPL1, GIMAP7, CCDC148, MMUT, USP4, TUBB4B, FAABTP, POLR1A,
GABARAPL1, CEP350, SIGMAR1, MAPK8IP3, ISY1, NEGR1, CHFR, ZNF765, HTR7, YIPF4, ZKSCAN8, ERLIN1, ARRB1, ANXA2R, THYN1, HIF1A, PPARA, ADAMTS14, BOP1, CRK, PCDHGC4, MOB3C, SLC39A7, TTC39B, RAB43,
MACROD2, BTBD18, GPR176, WDR54, DSCC1, ZNF582, SCFD1, OSCAR, LY9, INAFM1, SAMHD1, LY6K, EEA1, GGPS1, SPG7, TIGD3, AHCYL1, EDRF1, FAM131A, RCL1, DACT2, ANKRA2, CCAR2, PON3, DBP,
PGBD4, MPDU1, NICOL1, CDYL2, MDP1, DYNC1I2, MBLAC2, TERT, CSAD, TRAJ53, TDRD15, SRSF9, MPP3, SYCP3, MSH3, OASL, SOX5, ARL8A, ELMOD2, ZFYVE19, CARTPT, PLAG1, CFAP36, CRYBB2, MITD1,
NOB1, DDRGK1, HOXD10, FBXO3, GPR4, DHX15, CHADL, KCNG3, CD2AP, HYAL3, ACIN1, ORAI1, SCMH1, NEFH, APOBEC3C, LIMK2, TUBGCP5, STXBP4, RPL37A, IFITM10, MCUR1, TNFAIP3, PLPP4, LRP1, RAB7A,
ST20, ANKRD36C, LYPLA1, XKR9, COQ3, KCTD16, FAM185A, DDX3X, FCMR, LMO2, DDX51, TMEM87B, BRD9, TTLL6, XPNPEP3, ZBTB42, EMP2, UBAP2, GJB3, WDR83, PUF60, DBX2, RAB11FIP4, SAMD12, NDUFC2-KCTD14,
PLPPR5, ARHGEF18, SULT1A1, HLA-DRB1, SPECC1L, WDR45, GPR63, LACTB2, SPTY2D1, ZNF254, H2BC11, RELL2, ASNSD1, CENPO, ATP6V1G1, LUZP1, HAUS6, PUS7, FBXO22, ISYNA1, SLC68A1, HECW2, MARCKS, RAB5B, WNT2B,
TADA3, BEND7, USP28, CHD8, AARS1, B3GNT3, ZFHX2, CNKSR3, RUSC1, BRAP, CLINT1, C20orf204, PILRA, DARS2, FKBP15, SNRPB, USP42, CRKL, MYO10, TUBD1, FSTL3, MADD, DOCK4, ZNF296, LHX4,
SLC66A2, WDR88, TPI1, CANX, GZMM, YIPF5, PRPF31, CATSPERQ, ABCD1, GATC, SERPINB1, NEURL4, FAM204A, ASPHD2, DCLRE1A, ATF6, KCNS1, USP19, TTYH2, HNRNPUL1, MAP1B, DIAPH2, ZCCHC24, CXXC4, FER,
SETD1A, AREL1, NCOA2, PABIR1, MARS2, ZNF852, KCMF1, DHPS, KLHL20, GPR88, PRR23E, PAK1IP1, ATG2B, DCTD, CHD1, PCF11, MOB4, AAMP, TMEM14A, TATDN3, RAB9B, RFC1, PRNT, WDR77, TUBA1B,
TRIB2, CCDC68, RNF41, ESYT3, EPS8, TIPE1, UBE2F, SYNE2, ARHGAP40, DTX1, HSF2BP, UBE3A, DESI2, USP32, LARS1, FANCD2, SP9, BIRC2, ZBTB18, EPHA8, C21orf58, TARDBP, PXMP4, MEF2D, STX6,
NKAIN1, UFL1, ZDHHC4, MEX3A, TSPAN33, ZNF333, RALBP1, CEP78, AOPEP, KLHDC1, WWP1, NOTCH1, CHLSN, WDR43, STRN3, ADAMTSL5, VPS50, UCP1, HAX1, PYROXD2, HECTD1, ITGAV, RASGRP4, HTT, COMMD8,
MEMO1, SACK1F, EMC9, INPP5D, NIT2, STAG1, RFC5, SHPRH, MCM3AP, ETV7, P2RX1, BSND, EBI3, STIMATE, RBP5, METAP2, ZNF350, COL24A1, TMEM182, ACAD9, SLC16A11, HDIP1, ENTPD3, RNF122, DUSP1,
PTF1A, GNPTG, LGI4, ZNF334, NIPBL, MYC, SCUBE3, GOT2, IL1RAP, SERPINI1, PALS2, ECSIT, NF1, CABLES1, CALCR, TMEM245, LRCH1, TESK2, PDIK1L, BANK1, C3orf52, SPAST, PKN1, GRIPAP1, ZNF624,
MRPL40, ADGRA3, CBLN4, SCN4A, RTL5, COPS2, LARP1B, COXFA4L3, ZNF585A, RSPO1, E2F3, TNFRSF11B, METTL26, ADAM30, CA8, ANKRD17, RAD54L, ZNF18, BAP18, INTS1, ZNF512B, GLRX3, ADGRG5, SHMT1, RAB17,
TMEM169, SFRP2, AK2, EFL1, SDF2, ZNF628, ZHX1-C8orf76, HSPBP1, CCDC30, DSTN, PIGS, TERF1, FRG1, CHUK, PFKFB4, BIN3, ELF1, CARF, MRS2, FNDC8, LTV1, CASP6, TMEM256-PLSCR3, SLC25A3, HSF2,
TPRN, TLN1, SNX10, FASTKD2, PRR14, RPL11, STARD8, ALOXE3, DCTPP1, SCFD2, COPG1, NAA80, ADAM17, DGUOK, ENOPH1, JRK, CCDC120, ERLN, GLYATL1, ELAVL4, CATSPERG, NOX5, LMCD1, N4BP3, MC1R,
SCUBE1, ZDHHC21, MTF2, TCTN3, PDE6B, SDK1, CLIC1, IRF2, ZNF410, GEMIN6, OSCP1, MCTP2, LRMDA, STARD3, SMPD1, ACE, DNAJB13, KMT2C, EEFSEC, ESRP1, TREX1, SIPA1L3, SPRYD7, LRCH4, JADE2,
CLCN5, RHCG, IFFO2, SPSB1, SCARF2, ZNF668, PRKD2, HOPX, RAP2A, SPINK2, EEF1B2, TGDS, CNN3, TRAF3IP3, EIF2D, KCND3, HIGD2A, RIOK2, OTUD1, INTS10, FNIP1, PSMC1, CUL2, SLC18B1, TLR2,
UBLCP1, CFAP300, LRRC72, DNASE1, KRR1, NUP160, DPY19L3, PER3, COX4I2, ANKRD52, GNAS, TLCD1, WDR74, DHCR24, TRIM14, BDP1, SNX33, TNFAIP2, VDAC3, SOHLH2, IFT20, FGD2, POMT1, ASB13, COASY,
P4HB, NUDT2, MED18, RBM8A, SLBP, TYW5, HLA-C, RAB9A, TEF, MPEG1, ZDHHC20, ARHGAP42, ZFP1, MARCHF4, ATMIN, ANXA11, MAPK8, RTL10, UBALD2, NUP37, PLA1A, STN1, ESD, ZNF865, TOGARAM1,
NAPG, MDH2, RNF44, TRIM17, DRAXIN, AHCY, RNMT, PHF5A, ERBIN, ZNF488, TGFB2, ANKRD36, PGCKA1, SHC2, PLEKHH2, SLC26A2, MLLT1, CFAP20DC, MECR, TAF1A, CA7, KLF16, SHB, TSNAX, STYK1,
CCDC18, RAB3B, LIM2, EXD3, TBX3, NCAPG2, PRR7, WFDC3, QPCT, AP5S1, SNRPB2, MTCH2, N4BP2L2, PWP1, MGMT, MIA2, IMP3, MYO5C, STARD4, RSRP1, RPP40, BCS1L, MLLT6, DPP6, PLD6,
SLC25A12, ARF6, DNAJC2, TNFSF9, ANKRD31, SOCS5, TSC22D1, H6PD, GAS1, CXCL2, GJC2, TSHZ3, SNF8, TP73, DEDD, RAB27A, PRRT1B, PCNT, PPP1R10, PRKRIP1, HAUS1, GJB2, AGBL2, ZNF718, LRRC1,
BCLAF1, ARMH1, NUDT5, PTGS2, NADK2, GANC, KCNB1, TMEM176A, SETD6, NRROS, CPEB4, SMG5, HACD3, PCK2, SLC27A2, ZNF655, DBF4B, ZNF423, RIC3, ARL5B, WASHC3, TMEM128, CIDEA, ARPC1B, KBTBD7,
CCDC185, MAP3K14, ELMO3, MTREX, PXK, ATP8A1, OXA1L, FUOM, INTS7, PCSK4, TUBGCP3, CCL15, DHX36, RNF5, IL17RD, POLR3G, TSHR, TNNC1, ZNF256, POLR3F, LRRC20, GLB1L, FOXF1, MCFD2, TMEM132E,
PKD1, KIF2A, MNS1, TMEM214, ZCCHC2, SENP1, WNT10B, ELP3, PKP1, TPX2, ATP9B, ADAM28, DDX27, RRP15, PRPF40A, LCE3A, RRM2B, SRP68, CHRM4, AGO2, C11orf68, AKR1B1, CARS2, CCDC197, SS18L1,
XRN2, CFAP99, KIAA0319, AVPR1A, TRAJ11, FOXN3, ZNF674, FAM229B, SLC25A22, CRADD, MPRIP, NAV3, SLC38A12, ZNF669, DLGAP3, C1orf52, OGFOD1, POU6F2, CCDC57, CD5, KXD1, NDUFV2, MIER1, ZFP36L2, ZNRF1,
LMAN2L, PRRC2A, HAP1, AANAT, PTPN4, FLVCR2, ARC, CRTAP, BTF3, RNF19B, AARSD1, TUBB, GDF10, LZTR1, MED20, METTL5, PHKB, DND1, POGLUT3, BFAR, OSTM1, ANK2, BLCAP, ZNF121, NSG2,
UTP15, CYLD, COL12A1, NOSIP, FNDC3A, BANF1, TREML2, GABRE, MT1E, TAFA3, PLD2, ARL13B, PLTP, MST1, METTL27, PDE3A, RPS9, ACTL8, TMBIM1, CEACAM5, HSPA12B, TRIM66, BEST2, COPE, YWHAH,
NR2F6, CENPBD1P, TBL1Y, RPLP1, LRIF1, SIAH2, PSD4, PKDCC, YIPF1, DHX40, NSUN5, SMIM10, ERMARD, SFR1, MTHFS, MAP3K5, IRF2BPL, DRC10, DUS1L, PCID2, PLEKHA8, TRAPPC9, DNAL1, GUF1, PRUNE2,
SERTAD2, HSPA1A, ZNF677, GPR65, ARPC5L, TENT5A, KLHDC4, MPI, PDRG1, PTCRA, ECT2L, KLHL11, SUPT16H, PLD3, NEUROG2, PENK, DNM2, TNFSF12, AP1AR, ANKRD35, UTP3, HMGA1, GFPT1, EFR3A, SYVN1,
TRIM7, SHLD1, TMEM98, TAB1, TRAPPC13, LMO4, SEMA4F, TRIM47, SCO2, GPX7, HOXD1, RMND5B, SLAMF1, RGPD3, SYNRG, GARNL3, EIF3I, RREB1, NOC4L, EPB41, YTHDF1, TRAM2, CNTFR, CNTNAP1, SLC35B4,
SCML2, CRTC3, GPX3, CORO2B, PDHA2, SLC22A4, EMC10, LIPA, ZSCAN26, RABAC1, PBX2, MATCAP1, NFE2, ADAMTS10, USP31, PEX6, PHF3, CDC16, ARID4B, ATP6AP1L, ITPRIPL1, SCRN3, SSTR3, BBLN, ASB6,
ZNF579, COLGALT2, ACO2, EVPLL, ZNF236, MUTYH, UBA6, KRT17, SLC25A46, ITGB4, TRAPPC2B, FAM169A, FICD, YAE1, INPP4A, NECAB1, RPGRIP1, COQ2, METAP1, APOE, WNK1, CBY2, BLOC1S3, RAB22A, KLF14,
SH3GL2, SPATA20, METTL4, IQSEC1, SCAMP2, H2BC5, DUOXA1, MED13, MRPL19, SLC14A1, CREBL2, ITGB7, PAPOLA, NGLY1, RPSA, NUFIP2, NR3C1, MISFA, PDIA6, WDR19, POU4F3, PKP4, FOXK1, ZNF586, URB1,
NFE2L1, LRRC4, NDST1, ARFIP1, CHCT1, MYADM, PREB, LMNTD2, TGS1, SPINT1, ALKBH2, SHARPIN, SLC52A2, BTG4, FAM89A, SGCB, EID3, SDCCAG8, COL27A1, BCCIP, HELQ, RHBDF2, CDCA7L, KLHDC8B, PRKAA2,
KLK6, PBX3, TRIM65, GJD2, PYGO2, RNF170, ZNF470, ZNRD2, HLA-DOA, ARPC1A, CCDC78, CLMP, ZNF383, EXOC3L2, ZFYVE16, CTDSP1, EIF4E1B, SINHCAF, LATS2, TEDC2, SMAD5, NSUN2, NAT9, RIC8B, RAB3D,
DPY19L2, TSLIG2, CREB3, CLASP2, DIAPH1, PRSS57, ORAI2, SULT2B1, ARHGAP44, KCNJ3, CNMD, CRLS1, ARL5A, ACOX3, SIM2, AP1S1, ANKRD54, IFNL4, HSPA6, CYP20A1, CREBZF, THUMPD3, EXD1, VPS37D, LTA,
DSC2, TNFRSF13C, FHOD3, TUNAR, KCNH1, INO80E, TFAP4, SYNJ2BP, GTF3C4, TBC1D32, CCDC110, TFG, ZNF517, CHD6, RSPRY1, PDSS2, ZNF414, EHD4, MIS12, AFMID, GGCT, SUN1, STARD10, PHAF1, RPTOR,
NR1D2, UBXN8, REM1, PLCH1, RNF213, KAT5, COX16, HACE1, BHLHA9, PATL2, PKP2, PPEF1, GFOD1, SMYD5, FEN1, MLEC, TSPYL2, SAMD15, AKT1, STYX, FAM111B, KMT2D, VGF, HM13, NCOA5,
CYCS, ST6GAL1, CCDC124, TTC17, APOOL, ZNF234, CEP120, SLC12A6, PROKR1, ZNF682, SOX2, SRPRB, SPAG16, TSC22D3, ACVR1C, NSDHL, CDC6, SLC2A2, GLIPR2, DYNC2I2, CLDND1, PHC2, PNPLA6, VPS33A, SLC1A7,
TLE6, HAMP, VPS35, GPR107, H3-3A, USP51, RGS9, CTNND2, SLC1A6, HNF4G, COL5A3, ZNF853, NUCLEOLIN, PRDX3, CCDC9B, ZNF837, HUS1, USP14, CELSR3, THBS3, DNAI7, ELL3, CFAP61, RDX, GNAT2,
KLHDC2, WDR33, CRYBG2, NDUFC2, PFDN1, SMC2, VCAM1, LINC03041, DDX6, NCOR1, TRAF3, KIF14, SLC27A5, PUS7L, SOST, PPP1R14C, TTC4, PAF1, PTDSS2, LYPD3, C11orf98, ING3, CCDC6, STK26, UHRF2,
ZNF345, RPL14, RSPH4A, ZNF211, ZNF408, ANKRD26, CELF6, PRXL2C, MIB2, FAM193A, CD93, CAP1, TMEM204, MACROD1, PDZD9, HSPA14, NOD1, FKBP10, SRRM2, HYI, PDE4A, RPS6KB2, C1orf87, MTMR8, POLR1C,
DDR2, KCNK17, CEACAM8, SYP, NRG1, GIMAP5, MIA3, ATP1A3, ACTR3, RBP1, TGFBR2, IGSF9, CCNYL1, MYLK4, CHPF, SEC61A1, MISP3, ZNF215, TRAV13-2, ASB3, ANKRD13A, SPATS1, PASK, FKBP1B, ANO10,
ACTR3C, TMEM54, PIK3R3, RFX7, LTN1, PTCD1, ZNF783, DOK1, IL23A, PLCB2, MBNL1, NCAPH, DCUN1D4, HERPUD2, SLC67A1, SNX6, ELAC1, PAN2, AP3S1, DLST, BMS1, ETHE1, GEMIN7, SPAG5, C3orf80,
PRKAR2A, COXFA4, ARFRP1, YIPF2, INF2, PIGL, APOBEC3D, TACSTD2, HS3ST2, PHGDH, MPG, NKX1-1, CENPB, AVPR1B, ZNF396, SMYD3, TMEM115, TFDP1, DNAJC30, FLYWCH2, ZNRF2, STMN1, TSPYL1, RFX2, ZNF692,
GRB10, UPK1A, ITGB1, TINCR, SNTG2, MAN1C1, SFRP5, PSME2, EID2B, PHKA2, STARD6, BLVRB, TSPEAR, CMTM8, EPHA2, CRYGD, NME2, DIRAS1, PFKFB2, KLHDC9, CLMB, SCAPER, RNF220, PPP1R9B, TTC29,
STT3B, SLC30A8, FBXW7, KCNMA1, GATA5, RCN2, GRK6, ANKRD44, PEDS1, GET4, SPACA3, CCDC92, SUMF1, CDK5RAP1, TMEM39B, MED31, ADNP, TAF4, PLIN4, PSTPIP2, ARL8B, SAFB2, DKK1, NET1, KCNA1,
ABCB6, RBL1, SNRNP40, GBA1, IFT38, EIF1B, ATRIP, ACTB, OTULIN, ZNF705EP, PHLDA2, TBC1D25, RNASEH2B, ZYX, LEMD2, TRDJ1, DNAJA1, ARFGAP1, KIAA1217, NSUN7, MAP2K5, NBPF19, NRG4, POLR3E, RBM10,
SYCN, AQP3, XPOT, MAP3K13, CRELD1, GUCY1A2, RBM14, DPH7, FABP5, AP2M1, NFRKB, ATP13A4, ZNF594, FBXO15, SIKE1, SYT11, EIF2S1, BIVM, TFEB, MAML2, CNIH1, RPE, MAFB, FBXO38, NRBF2,
ITPRIPL2, RHPN2, PPFIA1, KDSR, ZC3H7A, SAMD10, PATL1, CSK, TMEM250, OTOP2, NEURL1, WWC1, USP47, DDN, WAC, SASS6, CYB5D1, PEF1, MEIOSIN, CIB2, AHCTF1, FAM120A2P, FANCC, PIGG, PEMT,
SEC31A, MRPS7, BTN3A2, BAZ2A, ZNF562, RBM45, BRD8, SMAD3, FGF5, EEF1AKMT1, SOX8, ZSCAN18, HS6ST3, MAP1LC3B, RUNX1T1, SH2D3A, SLC17A8, NFATC1, METTL14, MCM3, DNAJC7, MCAM, RNPC3, IGFL4, MCOLN3,
DENND5B, CCDC160, AKR1D1, CYTH1, KPNA1, ADD1, LHX3, IFI44, SAP18, TEX264, SWT1, SLC25A52, KIF5C, APOBEC3H, STK17A, CCDC88B, RNF6, SERINC1, HCN2, BOD1L2, DNAAF11, LIG4, MTRNR2L12, PHACTR2, TCF4,
ZNF174, TMEM45B, HNRNPR, CCNE1, THAP4, POC1B, RIBC2, PUS1, ITSN2, B4GALT4, C5orf24, SPG11, JOSD1, PEG3, ATF7IP2, M1AP, ARNT2, PHPT1, GLIS1, C11orf96, SBF1, UBL3, TNC, TMEM74, RNF38,
YAP1, MAS1, GPSM1, CCDC171, COQ6, CARD8, ZC4H2, SLX4IP, GOLPH3, ERVMER34-1, RNF167, CDC5L, OPA3, C1orf146, DTWD1, ORC3, SPESP1, SLTM, HSF1, SRRM5, CHST14, DSG2, POU2F1, PCNX4, GPX4,
RSAD1, STPG2, SPATA2, BTBD6, ADPRS, SNX8, GHRL, PURA, CSPG4, SCARA3, PRPF38A, NUDCD1, ANKRD13D, SH3D19, ZNF76, CLTA, ZEB1, DYNLT3, GLUD2, CORO1C, PIGW, CXCL12, GABPA, MIMS2, CENPA,
SHISA4, CYB561D1, RASEF, PTCH1, RFWD3, P2RX5, BBS12, HRH3, TEX38, NOPCHAP1, DPP9, DIXDC1, LONP2, FOXQ1, FBXO45, ZNF528, RDM1, GRIN2A, MT1H, LOC645967, PDE5A, MYO9B, PRPSAP1, CAPN14, ZNF646,
ZNF534, HDAC6, ABTB3, SART3, ABTB2, SUMO3, CCDC167, CD68, CACNG6, FLNA, AFDN, GPN3, C5orf52, ARL6IP1, AIP, SLC16A1, PPIL2, SEC14L4, PPTC7, BACE1, PMVK, CFAP91, DDX49, KLHL2, EXT1,
TNFAIP8, GCDH, DGKG, LAX1, MRPL57, H1-2, IFI16, ACOT13, KDM1A, FAM76B, NIPAL4, AGPS, TMEM208, BEAN1, EFCAB11, TPM3, EIF2S3, CDH2, RAB35, MICU2, TBKBP1, PSMC3IP, SPRY2, NCOR2, RUNX2,
EPRS1, BET1, YME1L1, SSR3, RUNX1, ARHGAP10, OTUD3, MTRNR2L8, SLC6A16, MTHFD2, ALDH4A1, LPIN3, PHETA1, ANKRD9, LIN52, PABPC3, CCSER1, ARRB2, LLGL2, FAM131C, MRPL33, FOXC1, ATP2A3, ULK4, ASXL2,
NFKBID, MCTP1, UBXN2B, EPS15, SUPT20H, FGD3, GCM2, XXYLT1, NRF1, IFITM1, PPP3CB, PRTG, LIMA1, BUD23, ZNF878, BNIP3L, MAN1A1, GREB1, ZNF621, TCTN1, PRH1, CDK8, MTRNR2L4, MRPS6, ZNF839,
ATM, ABCA3, BCL3, GHSR, CMPK1, FSCN1, HSP90AA1, CKAP5, ARGLU1, RRAGB, PXN, SAFB, PPA2, DLEU1, LEPROTL1, RWDD2B, EME1, MRPS2, DPF2, IFT22, SLC10A4, ARHGEF28, CX3CL1, THBS1, C12orf43,
RGL1, FAM241A, GPR158, DYNC1LI1, SLC20A1, ZC3H10, C1orf74, CDKL2, TMEM107, EFHD1, ATF7-NPFF, ABCC4, UPP1, KRABD5, ZNF264, PLEKHB2, MYRF, TSPYL5, NCCRP1, NDUFA3, ELF2, GRAMD1B, UQCRQ, CD59, C1orf56,
DOK3, YTHDC2, RANGRF, TMEM106A, ARHGAP21, ABI2, CCT5, TOX, ATP2B4, VIPAS39, FGD1, TMEM42, ABHD14B, ZNF717, ZNF331, EHF, KIF16B, FBXW5, ECE1, PPP2R5D, PPP4R2, ATG3, CKMT2, TM7SF2, CETN3,
KLHL17, MMS22L, RBM12, UBR1, METTL9, PLA2G12A, SDHAF1, ZNF124, EML3, TP63, TTC14, MAML1, RSPH6A, RHOG, IPO13, CASC3, RBM18, SMU1, KCNS2, DGCR8, SKP1, CHMP1A, ARL4D, PGGHG, PEDS1-UBE2V1,
SAP130, DNAJC25-GNG10, HSPG2, ANKS6, MAFK, KLHL21, TTBK2, PFDN2, SUMO1, BNIP1, PFKFB1, FNDC3B, SSU72, GPATCH3, PLS1, NAPB, AUH, TRIM33, SLC66A1LP, ZNF485, ALKBH8, ETS2, GTF3C6, POP1, NR2C2AP,
ZSWIM1, DNASE1L3, CEP290, KATNIP, FMNL2, TRUB2, TMEM238, LY75, KLRG1, DRG2, SELENOO, CHST10, RIDA, MEI1, ZNF443, GNA14, SIRPB1, KPTN, IDH3A, ZNF554, MS4A7, DNAJC19, MVD, IFITM3, STEAP4,
WHR1, HLCS, WRNIP1, BAG5, PJVK, ZNF430, LACC1, CNBD2, TCP11L1, ZSCAN22, ELOVL1, MFAP4, ZNF57, FZD2, MRPS35, ZNF385A, TADA2B, PARP9, ASCL1, HOXB4, DDX24, HEXIM1, ACTL6B, MOSPD3, ROPN1L,
NMT1, SUPV3L1, ZNF418, MYDGF, GMCL1, FAM120AOS, SPRED2, UCK2, DOCK10, DPM3, TMEM242, C8G, RIOX1, KCTD4, MYLK, COPA, PUS3, FCER1G, TBR1, SYK, PLEKHM3, CSNK1G3, LDHA, TSLIG3A, APC,
DHX38, SNRK, BRINP2, BTBD9, PPFIBP2, NR5A1, TUT7, TMOD3, TYMS, NUP98, LETM2, LAMTOR1, CXCL3, LIN7C, KATNAL1, CTSZ, TGFB1, PITPNM1, ASPSCR1, CEP162, TBX1, PPP1R14B, TNNC2, CHST15, ADISSP,
CNOT8, CFAP68, SLC9A2, FPGT, FOXA3, APPL1, ARB2A, RABEPK, TTC33, MANBAL, RHOF, SENP3, DNAJB4, CHD9, ADM5, DESI1, C12orf60, NCS1, SPATC1, BBOF1, CYS1, STXBP2, LTA4H, ABHD10, ECT2,
UPF1, OSBPL6, WDR31, FNIP2, KHK, H2AC20, PHF20L1, DNM1L, AP5M1, PPP2R5C, VPS54, TDRD1, DDX47, BATF3, MRPS18A, URM1, THAP1, CALB2, TRMT1L, CYP27C1, RALGDS, RPS16, MSRB1, GPER1, ERRFI1,
CDR2L, MELTF, TTLL7, PLEKHG1, NUDT9, GALNT4, PLSCR3, ZKSCAN7, TAOK3, CHAT, NLK, RCOR1, ATAD3A, POLM, SCP2, NOL9, ANKH, KCNJ5, EP300, STIM2, ALG12, IRF6, UPF3B, NDST3, DCPH1,
PSMB8, TMEM268, SYT6, RPL36, UQCC2, SMDT1, MDGA2, BNIP3, ZIC3, RSL24D1, BOD1, ACO1, GRHL3, PARP4, IL7, FZD5, LRRC75B, GFI1, DYNC2LI1, TCEA1, LSG1, RAB2B, BRD10, NMRK1, IFT140,
DEPDC4, COQ5, ETFB, CPNE2, RBFA, GPR82, RHOT1, MRPS34, MTIF2, SOX7, GABRB2, SLC3A2, TRPM2, CHMP4C, LOC440313, MSX1, HLF, ATF3, TRIM40, CHST3, RELCH, MMP17, IGF1R, TMCC1, ACAD10,
H3C15, OTX2, HGSNAT, SPMAP2, TMEM45A, CA13, GNG4, GLP1R, STK17B, SYNJ1, ABHD2, PEX14, ZNF770, UMAD1, TRABD, INSYN2A, LRRC46, HOXD8, NT5DC2, PANK2, TEDC1, EZH1, FEM1A, PPP1R12A, SEZ6L,
ZC3H12A, NCBP2AS2, CDKN2B, SOBP, SORD, DUSP23, ZNF524, NR4A3, MAP3K7, MTSS1, SEMA3F, TEX10, NELFE, PEX3, POLR3GL, TMEM14B, ZW10, PTGES2, FLYWCH1, NFKBIB, KIAA1586, HEBP2, RANBP2, TMEM89, PHTF2,
SLC17A3, ARL2-SNX15, ZMAT4, RAB12, GVQW3, CDC42EP4, WBP4, GDF15, CACNA2D3, PIP4P2, CCDC13, RAET1L, SORCS3, MAP4K1, PCDH7, GMPPA, RPL4, EGFR, PABPC1L, PUM1, CLSPN, B3GALT4, CNPY1, RGS12, SAMD3,
ACADM, RPS29, GABRB1, FREM3, ARHGAP26, ME1, XRN1, RAE1, MORC2, RNF34, GOLGA3, DLGAP4, RIPK1, LTBP1, MANEA, GALNT1, DUSP19, LBHD1, MCM5, NCOA3, TAX1BP3, BBS10, KIF1B, PPP1R15B, TSHZ2,
VAV2, RBKS, ZFAND2A, AK7, NUSAP1, KDM7A, UBE2K, HTRA2, PLIN3, EXOC4, SFTPC, TMEM41A, H2BC13, MTMR14, SUPT7L, MINPP1, TLR1, SUGP2, OCEL1, NKD1, FKBP6, WASF3, ZNF609, POC1A, MARCKSL1,
CLUH, GATM, FLT3, PINLYP, TRNT1, BACE2, STYXL1, TM2D3, ECE2, STAC, ZNFX1, SLC43A2, CTNS, KIF26B, MAPK1IP1L, UBE2E2, NSUN3, HNRNPK, LRRC32, ATXN1, NCK2, KRT81, SLC16A10, PPP1R3E, PPIA,
ASDURF, GREB1L, CDH17, INTS12, KIF3B, IP6K1, SH2B1, KCTD3, AMD1, MMRN2, ARHGAP31, OSTF1, RPL10A, MRPS33, RFC3, RPL36AL, USP54, SNX16, EPHA10, ZNF699, LHFPL3, ETAA1, VPS37A, GCKR, RING1,
TJP2, PAFAH2, PEA15, SRPRA, FADS3, MDM4, ZMYND12, ZFR, ZNF557, BRME1, RECQL5, C1GALT1, CDK2AP2, UNC119, RPS2, KRT18, TSPAN32, SDC3, TMEM38B, MAN2C1, CCDC66, C18orf54, EEF1A1, ITGB8, IQUB,
BMPR1B, CLK1, CNTN4, IRF3, NGFR, EML4, HSD17B4, SEC22B, POR, GNG3, HSD17B10, CFAP20, FOXK2, GLUD1, ADAR, ADRA1D, PXMP2, TTC39C, GNL1, TRPV2, CAPN2, ARHGEF4, RRP1, SERP1, DRD1,
ZNF571, KCTD20, HBEGF, JOSD2, FCRLA, DNAJB14, CFAP77, TMEM200C, MAN1A2, THAP7, NUDT1, SFMBT1, VAPA, TMEM167B, RHOV, RPRM, MKRN1, DNAAF3, GPR3, TTC7B, ZNF578, FUCA2, C19orf38, IPO4, PROSER2,
RPS3A, ATG4B, ANKRD36B, COA7, BECN2, CREG1, UBE2L6, SLC25A19, CYP7B1, LPCAT3, BUD31, GYS1, MRPL41, USP37, RIMOC1, BMP2K, SKIC3, MYO19, ARRDC4, OIP5, HPDL, IFT46, GPRIN2, PHF7, DDX19B,
ZNF619, HERPUD1, SSTR4, CCDC59, TIGD1, PRTFDC1, TBC1D22A, GAN, ZNF835, ALK, GOPC, LSM14B, CISH, GPC2, TTC13, AZIN2, EDEM2, MAST1, COL8A2, PERP, SLC71A1, MUS81, TMEM176B, RHOBTB1, ATF2,
ZNF483, WDR25, INAVA, PRKAB2, NT5C3A, CNOT6, FGR, SLC2A5, VASH1, PTPRQ, CDK6, WSCD2, PRCD, ACER2, UBE2O, BBS4, TMEM183A, DCP1A, GALNT10, TMEM35B, SLC2A10, PSMA3, EXOSC9, BAIAP2, KDM4A,
CCDC121, LAMA1, EIF3J, SACK1B, ZNF277, REEP3, ERICH6, CEACAM21, ATG9A, RAP2B, RB1, PIP5KL1, ZNF799, MCCC2, PARL, PRR16, RSPO3, MBOAT1, UTRN, TIMM23B, ZGRF1, CYP46A1, BMP1, UBE2B, NDUFAF1,
MLF1, HNRNPUL2-BSCL2, ASF1B, SARNP, NFKBIE, MAJIN, CSF3, ZC3H3, ORMDL1, FASTKD4, LNX2, ANKRD34B, PLEKHF2, ZNF512, PPP1R13B, TRAJ50, ITGB2, ENHO, TMEM131L, NBL1, AMIGO3, FAM78A, SMIM8, ADAM15, TTLL10,
KNTC1, ATL1, ATP5PB, TUBA3D, MRPL58, RBM28, KLLN, RPS10, RTKN2, CFAP210, UQCC5, TSHZ1, CKAP2L, RAB33A, CHMP4B, DAB1, RWDD2A, MRPS14, DOT1L, BCL2A1, RBM20, ELP4, TMEM132C, NUDT15, SCAF8,
KBTBD6, GATA3, GTF2A1, RTEL1-TNFRSF6B, TMEM116, NOM1, CHAF1B, CDKAL1, HSDL2, PMF1, TRPM4, RECQL4, NSL1, NEDD9, LSM8, ATG12, ADAP2, MEX3C, CWF19L1, SNAPC4, RAP1GDS1, TLR10, ENPP5, RHOA, CNR1,
PLEKHF1, DSN1, ZBTB2, DEF6, PLCG2, FERMT3, POLR2A, PDZD8, CES2, TDG, PDZRN4, ZNF776, KIF23, CALHM2, TONSL, PDK4, GGA1, PFKFB3, RALGAPB, LITAF, DNASE1L2, ABT1, HDAC7, HORMAD2, IL12RB1,
CCNO, MCMDC2, FBXO48, MRPL55, BICRA, MORN1, NDUFB3, SNRPC, PAG1, FHOD1, RAPGEF6, SELENOT, MAZ, KRTDAP, NKX6-1, CD79A, XRRA1, NUDT19, ACTR2, ITM2C, HGH1, PLXDC1, PDZD2, ESRP2, FRAS1,
GRWD1, TSPYL4, FADS6, RMDN1, ZNF117, EMX2, DUSP12, SAMM50, SEC63, CDC37L1, CCDC22, UPK3A, SSX2IP, KPNB1, ACTR6, ZNF398, DZANK1, SPATA18, ADAMTS16, MESP1, N4BP2, DUSP18, CEBPA, TMPRSS13, LITAFD,
TMEM143, SUPT4H1, BAMBI, NR1H3, ENO1, RNF166, AFF4, B3GAT2, ZCCHC10, MSRA, ELOVL5, FHIP1A, CZIB, IFNL3, APBA1, SLC39A11, ZNF891, SRD5A1, ONECUT2, ROMO1, SYCE2, DHRS3, AGPAT1, ZBTB4, GNG12,
SMPD3, PLCXD2, KLHL22, SYMPK, MGRN1, LMBRD1, RAB29, WFDC8, NXPH2, TEX261, ORC6, ABLIM1, ZNF346, EAF1, GRIFIN, CYBC1, CLEC2D, SLAIN1, LRRC25, MTFMT, VTI1B, RNF2, SOWAHA, SLC31A1, AHNAK,
VAPB, PCDHGC3, MYBL2, TMEM158, VPS9D1, ELF4, ASB2, RIBC1, TCF15, STK35, RPF2, BLNK, ADSS1, SMCHD1, MYO15B, ABHD12B, RPL23A, MAPK11, GID4, KCNC4, DHX16, ALKBH5, PRPF40B, NFATC2, SERPINE2,
RBM15, CIT, CEP43, NHLRC3, PPP1CB, DLX5, MRNIP, HAUS8, SLC35D3, WDCP, ZNF782, PRKAR2B, CDC20B, NUP155, NANP, TMED1, NOL6, IL2RG, CAMK2D, LYPD2, YWHAG, GFPT2, RP2, NPFFR1, RER1,
NR1D1, TRAF7, ANO4, DCXR, MCF2L2, APLP2, LY96, KIF5B, GAPDH, ADNP2, FAT1, AHI1, DDX60, NRBP2, SORCS1, ARAP3, ZCCHC12, MRM1, RPS21, PPP1R26, ABCD2, EEF1AKMT4-ECE2, SSBP1, CD274, PDE12,
FOSL2, C1QTNF6, SHANK3, BMP6, FEZ1, POLR1D, UBE2N, ADGRL3, SYCP1, ATP6V1D, ZFTRAF1, VWCE, RGS1, TRPV4, FRMD1, ZNF780A, HCFC1R1, OXLD1, BTLA, MTRF1, DCK, KIF11, BRCA1, NT5E, TBL3,
MSMO1, TSEN54, GAB1, ZNF616, TATDN2, UBP1, C11orf21, BBIP1, AKIP1, LRRN1, PIP4K2C, BSCL2, NWD2, TRIM24, PUSL1, INO80B-WBP1, ZNF460, TIGD7, KLHL5, MFHAS1, ABL2, MOB1A, ZDHHC6, ASRGL1, ZNF761,
FBH1, POLR3H, THTPA, HROB, ZFYVE26, CYTH2, SNX22, HEATR5A, CCDC40, PLPPR2, FBRSL1, OSBPL7, IFRD1, MRPL43, HOXA4, S100A5, BOLL, ADCYAP1, MRPS28, MZT2A, CDC25A, IQCE, TEKT3, PYCR2, EMSY
